Organism: Mus musculus
Source: Gene Ontology annotations
Aspect: biological process
Evidence codes: IEA electronic annotation; IMP mutant phenotype; ISO sequence orthology

Genes annotated directly (3):
- Slc3a2: involved in, IEA; ISO
- Slc7a5 (solute carrier family 7 (cationic amino acid transporter, y+ system), member 5): involved in, ISO; IEA
- Slc7a8 (solute carrier family 7 (cationic amino acid transporter, y+ system), member 8): involved in, IMP (part of choroid plexus epithelial cell) PMID:32046769

Further genes annotated to more specific terms (1):
Slc43a1

GO term: valine transport
The directed movement of valine, 2-amino-3-methylbutanoic acid, into, out of or within a cell, or between cells, by means of some agent such as a transporter or pore.
Identifier: GO:0015829
Parent terms: is a branched-chain amino acid transport; is a neutral amino acid transport
Child terms with annotated genes: L-valine transmembrane transport (1)
